Organism: Xenopus tropicalis
Source: Gene Ontology annotations
Aspect: molecular function
Evidence codes: IBA biological aspect of ancestor

Genes annotated directly (1):
- magi2 (membrane associated guanylate kinase, WW and PDZ domain containing 2): enables, IBA

GO term: type II activin receptor binding
Binding to a type II activin receptor.
Identifier: GO:0070699
Parent terms: is a activin receptor binding
